Organism: Rattus norvegicus
Source: Gene Ontology annotations
Aspect: biological process
Evidence codes: ISO sequence orthology

Genes annotated directly (2):
- Cd33 (CD33 molecule): involved in, ISO
- Il20rb (interleukin 20 receptor subunit beta): acts upstream of or within, ISO

Further genes annotated to more specific terms (17):
Clec12b, Kir3dl1, Lyn, Lilrb2, ENSRNOG00000069029, Lilrb3, Klrc1, LOC134485274, Pirb, Ncr1, Gp6, Rdh13, ENSRNOG00000067708, Lilrc2, RT1-M3-1, Lilrb4, Lair1

GO term: immune response-inhibiting signal transduction
The cascade of processes by which a signal interacts with a receptor, causing a change in the level or activity of a second messenger or other downstream target, and ultimately leading to inhibition of an immune response.
Identifier: GO:0002765
Parent terms: is a immune response-regulating signaling pathway
Child terms with annotated genes: immune response-inhibiting cell surface receptor signaling pathway (17)
